Gene set: Bernard-Soulier Syndrome
Species: Homo sapiens
Database: Enrichr library DisGeNET
Set type: genes associated with a disease
Resource: https://www.disgenet.org

Genes (24):
- QRSL1 (glutaminyl-tRNA amidotransferase subunit QRSL1)
- PRDX2 (peroxiredoxin 2)
- FBLN1 (fibulin 1)
- MYH9 (myosin heavy chain 9)
- GP5 (glycoprotein V platelet)
- SEPTIN5
- PRNP (prion protein (Kanno blood group))
- F11 (coagulation factor XI)
- ITGA2B (integrin subunit alpha 2b)
- ABCB6 (ATP binding cassette subfamily B member 6 (LAN blood group))
- RYR1 (ryanodine receptor 1)
- PRB2 (proline rich protein BstNI subfamily 2)
- GP1BB (glycoprotein Ib platelet subunit beta)
- LGALS8 (galectin 8)
- GP9 (glycoprotein IX platelet)
- C4BPA (complement component 4 binding protein alpha)
- VWF (von Willebrand factor)
- CARD14 (caspase recruitment domain family member 14)
- F2 (coagulation factor II, thrombin)
- GP1BA (glycoprotein Ib platelet subunit alpha)
- PF4 (platelet factor 4)
- ITGB3 (integrin subunit beta 3)
- IL4R (interleukin 4 receptor)
- TPO (thyroid peroxidase)
